GO term: neuroligin family protein binding
Species: Gallus gallus
Database: Gene Ontology annotations
Description: Binding to a member of the neuroligin protein family, neuronal cell surface proteins that mediate synapse formation.
Identifier: GO:0097109
Parent terms: is a signaling receptor binding
Aspect: molecular function
Evidence codes: IBA biological aspect of ancestor; IEA electronic annotation

Genes annotated directly (3):
- SNTG2 (syntrophin gamma 2): enables, IEA
- NRXN1 (neurexin 1): enables, IBA
- NRXN3 (neurexin 3): enables, IBA
